# histone H3T3 kinase activity

Organism: Aspergillus nidulans FGSC A4
Source: Gene Ontology annotations
Aspect: molecular function
Evidence codes: IBA biological aspect of ancestor

Catalysis of the reaction: histone H3-threonine (position 3) + ATP = histone H3-phosphothreonine (position 3) + ADP. This reaction is the addition of a phosphate group to the threonine residue at position 3 of histone H3.

Genes annotated directly (1):
- ANIA_02054 (uncharacterized protein): enables, IBA

Identifier: GO:0072354
Synonyms: histone H3-T3 kinase activity; histone kinase activity (H3-T3 specific); histone threonine kinase activity (H3-T3 specific); histone-threonine kinase activity (H3-T3 specific)
Parent terms: is a protein serine/threonine kinase activity; is a histone H3 kinase activity
